GOBP_REGULATION_OF_RESPONSE_TO_DRUG
Mus musculus, MSigDB 2026.2.Mm, GO biological process

regulation of response to drug

Exact source: GO:2001023

Members (8):
Abcc1, C130074G19Rik, Chrna7, Grm2, Pim1, Pon3, Ptpn5, Sufu
